Organism: Homo sapiens
Source: ChEA3 tissue library, other lower GI
Content: genes co-expressed with the factor in samples of this tissue

Co-expressed genes (300):
ARHGEF33, GS1-124K5.2, SYN3, PDCD6IPP1, ZBP1, RP11-762H8.2, AC004980.10, CBX5P1, PCNPP1, RP11-168J18.6, ELAC1, ZNF454, KIF25, DPY19L1P2, ZNF610, RP11-327P2.7, DIRAS3, SPMIP2, GPLD1, ZNF641, MTCP1, TRDMT1, PMS2P6, WHAMMP2, TMEM100,
CPEB1, AC110615.1, DMGDH, FANCM, RP11-1099M24.7, PDIA3P1, KRABD5, RBM44, AC140076.1, ZNF85, PRKAG3, AC078899.1, MARK2P9, CDC40, GTF2E1, SPRY3, C7orf25, ZNF624, YBX1P7, PCDHA10, GLIPR1L2, RGPD3, RP11-1H8.4, RCC2P3, ALG1L5P,
RP1-191J18.65, BTBD10P1, CTAG1B, RP11-536P16.5, FEN1P1, AC116050.1, KRT82, NLRP4, CTAG1A, RP11-104H15.12, ABCB10P3, DGKE, RPL7P17, VN2R19P, RP3-509L4.3, PHOSPHO2, SPX, ZNF541, IL23R, KRTAP5-10, AC063976.7, PDE12, RP11-266I3.1, KLLN, PCMTD1P1,
AC108479.2, AC012513.4, ARMC2, DLX1, BRMS1L, ERI1, SLC9C2, ZNF350, KLF8, NEK3, GPS2P1, PYHIN1, RPL34P18, ZNF486, VNN3P, AF013593.1, SPATA6L, ZNF222, IMPDH1P10, SYCP3, XCR1, PSMD12, THAP12P9, DELEC1, RPS6P16,
PKP4P1, OR7E162P, FAM151B, PLAAT5, SLC2A14, EEF1A1P3, RP11-193H5.2, MARS2, CTD-2550O8.5, RPSAP45, RP11-529H22.1, KIAA1586, GPRC5D, DTWD1, UGGT2, STK3, AC008565.1, RP11-51L5.2, ZNF962P, AC004938.5, TMEM256P2, KIF4CP, RP11-389C8.1, TMC2, PAPOLG,
PACRGL, INMT-MINDY4, ZNF230, SLC68A2P, FOXN3P1, EFCAB6, TYW5, PITX3, ZNF737, STX16-NPEPL1, NUDT13, MTND1P15, OR6K1P, TMOD4, CIBAR1, EYS, ZNF682, RP11-255H23.2, RP11-488L18.1, LINC02898, KLHL7, WDR35, SUV39H2, ZNF184, KLF2P3,
ZNF582, AACSP1, ZNF699, RP11-578F21.1, CCDC77, ZSCAN31, CTD-2547L16.3, FAM169BP, TIGD4, ZNF568, RP11-111H13.1, HTR3C, NAA16, HBZ, RP5-1047A19.6, LILRA2, MICU3, NUTM1, OR1R1, MTBP, GABRR1, AL596220.1, ARL6, XXBAC-B562F10.11, BNIP3P40,
TAFA2, ZNF43, ZNF225, TBC1D32, SLFN12, OTUD6B, RAB28, CEP290, RP11-215P8.1, RP11-32B5.1, RP4-635E18.9, CEP112, YY2, SMC6, CNTLN, LECT2, ATP6AP1L, CCDC148, CH17-64J14.4, RPL9P2, RNF111, ZNF226, PMS1, ARL6IP6, ZDHHC22,
RBM20, HYKK, RNF212, ZNF695, PSMD4P1, ZNF257, ZNF93, ZNF680, BNIP3P42, AP003068.18, PRDM7, REPS2, ZPBP2, ZNF790, NAF1, ORC2, ZSCAN23, SAMD3, GGNBP1, ICE2, ZNF563, AC000367.1, HAUS6, ERMARD, GCFC2,
RP11-77K12.1, HOXA2, HOOK3, RIGI, ANKRD26, ZNF658, RPL21P112, AC007000.10, RAD9B, SERTAD4, TMLHE, INSL4, RP11-386I23.1, USP37, PFN1P2, DNM1L, KBTBD6, TEX14BP, WDR44, RP11-383G10.3, RP1-290F12.3, PATL2, ASB4, CRYZP1, RUFY2,
MAK16, CA8, OR11A1, CCT6B, SMC5, TIMM21, C6orf163, TSNAX, RP11-195C7.2, CCP110, RP11-64D22.1, ZNF37A, DCDC2C, FAM76A, KATNBL1, GPR137C, CDH12P2, SERPINA10, PPP4R1L, ZNF529, EID3, AC138744.2, CEP83, ZNF326, CCDC66,
HTR3B, APPBP2, GEMIN2, TRNT1, TEX35, ZNF286A, RP1-224A6.8, KRR1P1, RP11-586E1.1, ABI2, PDE6C, PRKAA2, BET1, RP11-266L9.1, S100P, TRMT9B, KRABD4, TMEM267, ZNF812P, THAP1, GPR141, RP11-170L3.4, RP11-350E12.5, AP000797.2, E2F6

Transcription factor: PRDM14 (PR/SET domain 14)
